Golgi cisterna
Homo sapiens, Harmonizome dataset GO Cellular Component Annotations 2025

Any of the thin, flattened membrane-bounded compartments that form the central portion of the Golgi complex. (Gene Ontology, GO_0031985)

Link: http://amigo.geneontology.org/amigo/term/GO:0031985
Set type: cellular component
Association: gene-cellular component associations from curated gene annotations
Measurement: association by literature curation

Genes (49):
GOLGA8Q, B3GALT6, SGMS1, RAB34, GOLGA8H, XYLT1, TMEM59, GOLPH3L, GOLGA8T, TMEM87A, MAN2A1, GOSR1, B4GALT1, GOLGA6B, LLGL1, GCC1, GCNT1, YIPF6, GOLGA6C, HLA-A, YIPF1, TMEM115, GOLGA8A, GOLGA8N, LYSET,
NECAB3, TMEM87B, GOLGA2, GOLGA8M, GOLT1A, BCL11B, SORL1, RAB21, ATP2C1, GPHRA, GOLGA8J, HID1, STX16, YIPF2, GOLPH3, GGTA1, RAB30, GOLGA8S, GOLGA6A, GOLGA6D, GOLGA8B, GOLGA8O, GOLGA8K, GOLGA8R
